Phenotype: decreased protein level during cellular response to endoplasmic reticulum stress
Species: Schizosaccharomyces pombe
Database: PomBase single-locus phenotype annotations
Description: A cell phenotype observed in the vegetative growth phase of the life cycle in which the amount of protein measured in a cell during a cellular response to endoplasmic reticulum stress is lower than normal. Total protein or a specific protein may be affected.
Identifier: FYPO:0005910
Synonyms: decreased protein level during cellular response to endoplasmic reticulum stress during vegetative growth; decreased protein level during cellular response to ER stress; reduced protein level during cellular response to endoplasmic reticulum stress
Parent terms: is a decreased protein level during vegetative growth

Genes whose perturbation gives this phenotype (1):
- ire1 (serine/threonine protein kinase Ppk4): ire1delta (deletion, Western blot assay) PMID:32735772; ire1delta (deletion, Western blot assay) PMID:23066505
